Compound: CLONIDINE HYDROCHLORIDE
Species: Homo sapiens
Database: DGIdb

Targets (10):
- ADRA2B (adrenoceptor alpha 2B): agonist; ChEMBL, GuideToPharmacology, TdgClinicalTrial
- PRL (prolactin): NCI
- CYP2D6 (cytochrome P450 family 2 subfamily D member 6 (gene/pseudogene)): DTC, PharmGKB
- SLC22A1 (solute carrier family 22 member 1): inhibitor; GuideToPharmacology
- ADRA2C (adrenoceptor alpha 2C): agonist; ChEMBL, GuideToPharmacology, PharmGKB, TdgClinicalTrial
- AOC3 (amine oxidase copper containing 3): TTD
- CYP2C9 (cytochrome P450 family 2 subfamily C member 9): DTC
- CYP2C19 (cytochrome P450 family 2 subfamily C member 19): DTC
- ADRA1D (adrenoceptor alpha 1D): agonist; GuideToPharmacology
- ADRA2A (adrenoceptor alpha 2A): agonist; ChEMBL, DTC, GuideToPharmacology, TEND, TTD, TdgClinicalTrial
